GO term: ubiquinone biosynthetic process
Species: Rattus norvegicus
Database: Gene Ontology annotations
Description: The chemical reactions and pathways resulting in the formation of ubiquinone, a lipid-soluble electron-transporting coenzyme.
Identifier: GO:0006744
Synonyms: coenzyme Q biosynthesis; coenzyme Q biosynthetic process; ubiquinone anabolism; ubiquinone biosynthesis; ubiquinone formation; ubiquinone synthesis
Parent terms: is a ubiquinone metabolic process; is a quinone biosynthetic process
Aspect: biological process
Evidence codes: IBA biological aspect of ancestor; IEA electronic annotation; IGI genetic interaction; ISO sequence orthology; ISS sequence or structural similarity

Genes annotated directly (16):
- Coq5 (coenzyme Q5, methyltransferase): involved in, ISS; IBA; IEA; ISO
- Fdx2 (ferredoxin 2): acts upstream of positive effect, ISO | involved in, ISO
- Pdss2 (decaprenyl diphosphate synthase subunit 2): involved in, IBA; IEA; ISO
- Coq8b (coenzyme Q8B): involved in, ISS; IBA; IEA; ISO
- Coq2 (coenzyme Q2, polyprenyltransferase): acts upstream of or within, ISO | involved in, ISS; IBA; IEA; ISO
- Coq4 (coenzyme Q4): involved in, IEA; ISS; IBA; ISO
- Coq7 (coenzyme Q7, hydroxylase): acts upstream of or within, ISO | involved in, IGI with UniProtKB:P41735 PMID:8660658; ISS; IBA; IEA; 1 more
- Rtn4ip1 (reticulon 4 interacting protein 1): involved in, ISO
- Coq3 (coenzyme Q3 methyltransferase): involved in, IGI with SGD:S000005456 PMID:8125303; IEA; ISS; IBA; 1 more
- Pdss1 (decaprenyl diphosphate synthase subunit 1): involved in, IBA; IEA; ISO
- Coq8a (coenzyme Q8A): involved in, ISS; IBA; IEA; ISO
- Coq9 (coenzyme Q9): acts upstream of or within, ISO | involved in, IEA; ISS; IBA; ISO
- Ndufa9 (NADH:ubiquinone oxidoreductase subunit A9): involved in, IBA
- Ubiad1 (UbiA prenyltransferase domain containing 1): involved in, ISS; IEA; ISO
- Fdxr (ferredoxin reductase): acts upstream of positive effect, ISS; ISO
- Coq6 (coenzyme Q6 monooxygenase): involved in, IEA; ISS; IBA; ISO

Shown not to apply (1):
- Coq7 : acts upstream of or within, ISO
